TBX3 (T-box transcription factor 3)
Homo sapiens, ChEA3 tissue library, hematopoietic

Content: genes co-expressed with the factor in samples of this tissue

Co-expressed genes (300):
RGS5, NRCAM, PHYHIPL, HAND2, ADAMTS19, PHOX2A, ELAVL4, STMN2, FAM163B, CH17-140K24.5, MARCHF11, DDC, MYCN, NEFL, TLX2, MAB21L1, CLVS2, HOXC5, SHC3, CNTFR, FAM167A, HMX1, PRPH, SLC18A3, TAGLN3,
L1CAM, TRIM67, SCG2, LGR5, MAP2, HRH3, VIP, TH, MEX3A, ODAM, GPR50, MAB21L2, TFAP2B, INA, PHF21B, SNAP91, TBX2, CPLX2, DOK4, PCDHA12, ADAMTS9, NEFM, SFRP1, PCDHA8, CHGA,
NMNAT2, KIF5C, PLPPR5, GAP43, SYNPO2, PTN, PCDHB6, UNC5B, PCDHB4, NSG2, ST8SIA2, CHST8, GNAO1, RP11-415I12.2, CDK5R2, SYN2, AC009336.19, TPBGL, HOXC8, CHRM2, PRSS12, TUB, MAP1B, NES, NKAIN1,
DPYSL4, FABP6, CELF3, HOXD4, MTUS1, PCDHA11, KIF21A, HOXC4, SLITRK6, DQX1, IGSF9B, CACNG7, CCND1, FAIM2, VGF, GRIA2, PFN2, SRRM3, AC009014.3, RBFOX2, PHOX2B, HOXD9, SCRT2, INSM2, RIMS4,
TUBB2B, CNTN2, RTL5, NACAD, SLC6A15, RIMBP2, PDZD4, ANK2, UCHL1, TCEAL7, SNAP25, INSRR, CEND1, SCGN, ASCL1, GAL3ST3, OLFM2, KIF26B, PLPPR4, C14orf132, UNC5C, IGFBPL1, MLLT11, VAX2, XKR7,
DKK1, TWIST1, TBX20, HOXD8, CRABP2, PCDHA2, SCRT1, KLHL13, RASL11B, RP11-656G20.1, TEAD1, FEV, EDNRA, RP11-359E7.3, MARK1, GRIN1, KCNC1, CBLN1, JPH4, SYT4, MACROH2A2, CRMP1, SCARF2, ADAM23, CHRNB2,
EML5, TMEM198, RET, HOXD3, LRRTM1, FAM222A, ATP1A3, RAI2, ANTXR1, SCG5, B4GALNT1, OR5AO1P, LRRC4B, PCDHAC2, CAMSAP2, GREM1, POPDC3, TMEM151B, PDIA2, TRIO, ISL1, DGKI, PCDHGC4, FERMT2, DAB2IP,
KCNJ8, CDH24, KIAA0408, CACNG4, ABCD2, IGFBP5, DPT, GULP1, GPRIN1, NCS1, SPRY4, GATA3, SPATS1, IL13RA2, ALCAM, PCDHGC3, ACTL6B, HR, TUBB3, TCAF1, COL22A1, CSRNP3, ARHGEF25, SEZ6L2, VANGL2,
PRSS3, RGS4, MSANTD3-TMEFF1, CPE, RNF112, MYO1B, HCN2, PCDHB10, TRIL, CNTN1, UNC5A, XPR1, BCHE, DCHS1, SHISA3, CEP44, PTPRN, DCX, NCAM1, ELAVL3, B4GALNT4, KCTD16, PTMS, ATP2B3, RP11-746P2.3,
SMAD9, KCNQ2, PCDHA14, PRRX2, RP3-403A15.5, TAFA5, NYAP1, KIF3C, DBN1, GAL, ZNF423, C1QL4, KIF26A, DDR2, ZNF536, MXRA7, RP11-834C11.12, PRIMA1, SYT1, KCTD12, CCDC89, ENAH, FDCSP, NPY2R, HSPA12A,
CHRNA3, APP, EMILIN1, LAMB1, CCDC3, SLC7A2, GNG4, PCDHA1, COL26A1, ELOVL4, TRAM1L1, SNX7, ATOH8, CAMKV, SMAD6, TBX22, GALNT13, MTCL3, HEY1, KRTAP5-2, RHOBTB3, ENPP2, RTN1, FAM163A, STOX2,
SEMA6D, PLCG1, PCDH1, NUAK1, ESRRG, KB-1269D1.8, BDKRB2, YWHAQ, HAND1, ADGRL1, MSX2, NETO2, SOX11, ADGRL2, DLG5, ADAM22, RBP1, ABCA3, GFRA2, TBC1D16, TENM3, EFNA2, HPCAL4, PXDN, SEZ6L
